# alveolar soft part sarcoma

Organism: Xenopus tropicalis
Source: Alliance of Genome Resources disease annotations
Evidence codes: IEA electronic annotation

A soft tissue cancer that is a slow growing tumor of an unknown origin that effects children and effects young adults.

Associated genes (1):
- aspscr1 (alveolar soft part sarcoma chromosome region, candidate 1): implicated via orthology, IEA based on ASPSCR1 (Hsa)

Identifier: DOID:4239
Synonyms: adult alveolar soft part sarcoma; ASPS; childhood alveolar soft part sarcoma; pediatric alveolar soft part sarcoma
Parent terms: is a sarcoma; is a skeletal muscle cancer; is a Muscle Tissue Neoplasms
